Organism: Danio rerio
Source: FishEnrichr library GO Biological Process 2018
Set type: genes annotated to a Gene Ontology biological process

Genes (12):
- aldh1l1 (aldehyde dehydrogenase 1 family, member L1)
- ildr1b (immunoglobulin like domain containing receptor 1b)
- lef1 (lymphoid enhancer binding factor 1)
- lmln (leishmanolysin like peptidase)
- ngfrb (nerve growth factor receptor b)
- prox1a (prospero homeobox 1a)
- rtn4a (reticulon 4a)
- rtn4rl2a (reticulon 4 receptor-like 2 a)
- smad5 (SMAD family member 5)
- sulf1 (sulfatase 1)
- tgfb1a (transforming growth factor, beta 1a)
- tnfrsf19 (tumor necrosis factor receptor superfamily, member 19)

Gene set: neuromast deposition (GO:0048885)
